Organism: Homo sapiens
Source: Probes & Drugs

Targets (19):
- PSMA1 (proteasome 20S subunit alpha 1): biochemical pActivity 7.12
- PSMA2 (proteasome 20S subunit alpha 2): biochemical pActivity 7.12
- PSMA3 (proteasome 20S subunit alpha 3): biochemical pActivity 7.12
- PSMA4 (proteasome 20S subunit alpha 4): biochemical pActivity 7.12
- PSMA5 (proteasome 20S subunit alpha 5): biochemical pActivity 7.12
- PSMA6 (proteasome 20S subunit alpha 6): biochemical pActivity 7.12
- PSMA7 (proteasome 20S subunit alpha 7): biochemical pActivity 7.12
- PSMA8 (proteasome 20S subunit alpha 8): biochemical pActivity 7.12
- PSMB1 (proteasome 20S subunit beta 1): biochemical pActivity 7.12
- PSMB10 (proteasome 20S subunit beta 10): biochemical pActivity 7.12
- PSMB11 (proteasome subunit beta 11): biochemical pActivity 7.12
- PSMB2 (proteasome 20S subunit beta 2): biochemical pActivity 7.12
- PSMB3 (proteasome 20S subunit beta 3): biochemical pActivity 7.12
- PSMB4 (proteasome 20S subunit beta 4): biochemical pActivity 7.12
- PSMB5 (proteasome 20S subunit beta 5): biochemical pActivity 7.12
- PSMB6 (proteasome 20S subunit beta 6): biochemical pActivity 7.12
- PSMB7 (proteasome 20S subunit beta 7): biochemical pActivity 7.12
- PSMB8 (proteasome 20S subunit beta 8): biochemical pActivity 7.12
- PSMB9 (proteasome 20S subunit beta 9): biochemical pActivity 7.12

Compound: PD169482
